PMC2684021__F1
Homo sapiens, Harmonizome dataset PFOCR Pathway Figure Associations 2024

The fungal cell wall and downstream cellular responses following engagement of Dectin-1 and TLRs on antigen presenting cells (APC) (Pathway Figure Optical Character Recognition, )

Study: PMC2684021
Link: https://pfocr.wikipathways.org/figures/PMC2684021__F1.html
Set type: pathway
Association: protein-pathway associations extracted from figures in published literature
Measurement: association by literature curation

Genes (8):
IL10, IL2, TNF, SYK, CARD9, IL6, MYD88, APC
